# basic amino acid transmembrane export from vacuole

Organism: Danio rerio
Source: Gene Ontology annotations
Aspect: biological process
Evidence codes: IBA biological aspect of ancestor

The directed movement of basic amino acids out of the vacuole, across the vacuolar membrane.

Genes annotated directly (2):
- tmem44 (transmembrane protein 44): involved in, IBA
- slc66a1 (solute carrier family 66 member 1): involved in, IBA

Identifier: GO:0034488
Parent terms: is a amino acid transmembrane export from vacuole; is a vacuolar amino acid transmembrane transport; is a basic amino acid transmembrane transport
